ITPase activity
Sus scrofa, Gene Ontology annotations

Catalysis of the reaction: ITP + H2O = IDP + H+ + phosphate.

Identifier: GO:0103023
Parent terms: is a ribonucleoside triphosphate phosphatase activity
Aspect: molecular function
Evidence codes: IEA electronic annotation; ISS sequence or structural similarity

Genes annotated directly (1):
- ENTPD1 (ectonucleoside triphosphate diphosphohydrolase 1): enables, ISS; IEA
